TSC22D1 (TSC22 domain family member 1)
Homo sapiens, ChEA3 tissue library, brain

Content: genes co-expressed with the factor in samples of this tissue

Co-expressed genes (300):
SCAMP5, NCDN, CLSTN1, SH3GL2, SIRPA, SLC12A5, KCNJ9, SYNGR1, FAIM2, JPH4, NDRG4, DLG4, CBX7, SLC6A17, CPLX2, PPP2R2C, KIF5A, SNAP91, CNTNAP1, PHYHIP, SEPTIN5, PACSIN1, GABBR1, PRNP, ENO2,
JPH3, TPPP, RP5-1187M17.10, ATP6V1G2, SLC6A1, TMEM151B, FBXO41, DMTN, KCNAB2, GABARAPL1, ATP1A3, DIRAS1, EEF1A2, ATP1A1, THRA, YWHAH, CLSTN3, KIAA0513, RTN1, LYNX1, APBB1, HPCAL4, RAB6B, SYN2, RUNDC3A,
IQSEC1, STXBP1, SNPH, GOLGA7B, CPE, SV2A, RIMS3, CAMKK1, BRSK1, FAM131B, SNAP25, SLC22A17, GAS7, IQSEC3, SLC17A7, TOM1L2, KIF1A, CALM3, NCS1, KNDC1, PPP1R16B, TMEM59L, PDZD4, NDFIP1, SYP,
MAPK8IP3, GDI1, STX1B, PRKAR1B, DNM1, PPP2R5B, HTR5A, SPOCK2, PPP3R1, SPRYD3, GNAO1, NPTXR, SCN2B, NGEF, WBP2, NPTX1, RASGRF1, B4GAT1, KIFC2, BCL2L2, SLC8A2, FBXL16, SLC6A7, CAMKK2, CAMK2A,
ATP2B2, RPH3A, UNC5A, PSD, GPR162, OGDHL, PTK2B, MINK1, ASPNAT, RTN3, KCNK1, KLC2, ADAM11, SLC60A1, GRK2, PI4KA, IQSEC2, FKBP8, DNAJB2, RAB3A, GABRG2, ZNF365, SERPINI1, NEURL1, TLE5,
TEF, CHN1, NAP1L3, ARF3, CAMTA2, DKK3, RCAN2, SULT4A1, RAP1GAP2, ARHGEF25, MADD, MEF2D, LGI3, TOLLIP, ABTB1, TNK2, PNMA8B, GRAMD1B, VSNL1, MAPK8IP2, HCN2, SPTBN2, MAPRE3, PIP5K1C, CLIP3,
NSF, CDH22, RAP1GAP, ALDOC, KLF9, KBTBD11, SCN1B, IGSF8, CRY2, COBL, NDRG2, RNF11, DIRAS2, EPB41L1, PREPL, NRN1, PITPNM3, SYN1, TUBB4A, GIT1, CAMK2B, DNAJC5, NAP1L2, RNF112, MAP3K10,
B3GAT1, DGKZ, PRKCZ, ADORA1, C1orf115, ITPK1, CTSF, CD99L2, ATP2A2, PPP3CB, ADGRB2, DDN, OLFM1, ARHGEF4, ATP1A2, ATP6V0A1, KLHDC3, MAPK8IP1, HLF, SOWAHA, ITM2C, SYT7, CEP170B, KCNC3, MCF2L,
NPTN, APLP1, THY1, FAM107A, PRKCG, FAM163B, MOAP1, PSD2, ABR, ATP2B3, ZBTB4, GABRD, PRRT2, MAPT, MGAT3, PPFIA3, KIF3C, AC255361.1, DLGAP1, NMNAT2, DNAJC6, KLC1, ARNT2, PHF24, BSN,
HR, RAB11FIP4, SNCB, HAPLN4, CEND1, OPCML, CRACDL, TMCC2, GABRA1, EPHB6, IDS, SLC25A23, KCNH3, MGLL, TMEM130, PDE2A, DCTN1, NRXN2, RBFOX1, UNC13A, NAPB, PPFIA4, FBXO44, SYT13, RUSC2,
CAMK2G, SERINC1, AGAP2, AIFM3, PRKCE, PPP1R9B, ABCA3, GLUL, SYT11, ADGRL1, NISCH, AK5, GRIN1, MTSS2, CA11, PRRT1, SRCIN1, ZER1, NRGN, ITM2B, RAB6A, SYNPO, CACNA1I, CKMT1B, PNMA8A,
VXN, SPOCK1, CRYM, CLCN4, STMN3, ST6GALNAC6, YPEL3, PIP4K2B, KCNIP2, RAPGEFL1, RHOB, ANKH, CADM3, ABHD8, SARAF, YPEL4, RIMS4, PLEKHM2, TUBA4A, TTBK1, KCNS1, CHGB, SCG5, ACO2, C1orf216
